# Intestinal stem cell, Intestinal crypt, Colorectum Cancer

Organism: Mus musculus
Source: CellMarker 2.0
Tissue: Intestinal crypt
Condition: Colorectum Cancer

Marker genes (5):
- Ascl2 (achaete-scute family bHLH transcription factor 2): experiment (PMID 34548081)
- Lgr5 (leucine rich repeat containing G protein coupled receptor 5): experiment (PMID 34548081)
- Msi1 (musashi RNA-binding protein 1): experiment (PMID 34548081)
- Olfm4 (olfactomedin 4): experiment (PMID 34548081)
- Sox9 (SRY (sex determining region Y)-box 9): experiment (PMID 34548081)

Cell Ontology: CL:0000034
Papers: Single-cell DNA and RNA sequencing reveals the dynamics of intra-tumor heterogeneity in a colorectal cancer model. BMC biology 2021 (PMID 34548081)
